PD083139
Homo sapiens, Probes & Drugs

Targets (4):
- CYP2C19 (cytochrome P450 family 2 subfamily C member 19): biochemical pActivity 6.05
- CYP2C9 (cytochrome P450 family 2 subfamily C member 9): biochemical pActivity 5.77
- CYP3A4 (cytochrome P450 family 3 subfamily A member 4): biochemical pActivity 5.55
- PLK4 (polo like kinase 4): biochemical pActivity 9.05
